GO term: cellular response to unfolded protein
Species: Bos taurus
Database: Gene Ontology annotations
Description: Any process that results in a change in state or activity of a cell (in terms of movement, secretion, enzyme production, gene expression, etc.) as a result of an unfolded protein stimulus.
Identifier: GO:0034620
Parent terms: is a response to unfolded protein; is a cellular response to topologically incorrect protein
Child terms with annotated genes: endoplasmic reticulum unfolded protein response (41); mitochondrial unfolded protein response (2)
Aspect: biological process
Evidence codes: IBA biological aspect of ancestor; IEA electronic annotation; ISS sequence or structural similarity

Genes annotated directly (7):
- HSPB8 (heat shock protein family B (small) member 8): involved in, IEA; IBA
- RHBDD1 (rhomboid domain containing 1): involved in, IBA; IEA
- HSF1 (heat shock transcription factor 1): involved in, ISS
- DAXX (death domain associated protein): involved in, IEA
- BAG3 (BAG cochaperone 3): involved in, IEA
- TMBIM6 (transmembrane BAX inhibitor motif containing 6): involved in, IBA
- ERN1 (endoplasmic reticulum to nucleus signaling 1): involved in, IEA

Further genes annotated to more specific terms (42):
A0AAA9TIB6, A0AAF6Z7L1, AATF, ABCB10, AMFR, ASB11, ATF4, BHLHA15, CDK5RAP3, CREB3, DDIT3, DERL1, DERL2, DERL3, DNAJC10, DNAJC3, EIF2AK3, EIF2S1, ERLEC1, ERN2, ERO1A, ERO1B, HERPUD2, HSPA5, HSPD1,
NFE2L2, OS9, PARP16, PARP8, PTPN1, QRICH1, RNF7, RPAP2, SELENOS, SERP1, SERP2, SIRT1, TSLIG1, VAPB, WFS1, XBP1, YOD1
